# histiocytic and dendritic cell cancer

Organism: Homo sapiens
Source: Harmonizome dataset DISEASES Text-mining Gene-Disease Association Evidence Scores
Set type: disease
Association: gene-disease associations from automated text-mining of biomedical literature
Measurement: association by text-mining

A sarcoma and hematologic cancer that derives_from follicular lymphoma. (Human Disease Ontology, DOID_5621)

Genes (82):
CD68, CD207, FSCN3, FSCN2, FSCN1, PPL, GTSF1, TIMD4, SPIC, CD163, KIFBP, DSP, EVPL, TNFRSF8, CXCL13, CLEC12A, ITGAD, TNFAIP2, SPEN, PAX5, RBM15, CD34, DSG3, PAX2, LYZ,
MLANA, NFATC2, PDCD1LG2, CALD1, LY75, PTPRC, HBA1, FCER2, VAPA, HBA2, JMJD6, ENPEP, TCL1A, BTC, NGFR, IGHV4-39, TRAF1, EWSR1, GJB6, ID2, COL3A1, LUM, DSG1, CD7, ARHGEF1,
CLDN4, CD209, FUT4, NCAM1, ACTA1, ID1, LYVE1, EDA, CD4, CLDN1, CD86, CLDN7, IL2RA, HBEGF, EGFR, ACP3, PMEL, CCNB1, H3-7, H3-3B, H3-3A, REL, CRNN, NKX2-1, CD22,
MIB1, CD83, CD33, KRT8, SMUG1, SLC2A1, PDPN
